GO term: abscisic acid glucosyltransferase activity
Species: Arabidopsis thaliana
Database: Gene Ontology annotations
Description: Catalysis of the reaction: (+)-abscisate + UDP-D-glucose = abscisic acid glucose ester + UDP.
Identifier: GO:0010294
Parent terms: is a UDP-glucosyltransferase activity
Aspect: molecular function
Evidence codes: IDA direct assay

Genes annotated directly (1):
- UGT71C5 (UDP-glucosyl transferase 71C5): enables, IDA PMID:25713337
